Organism: Homo sapiens
Source: ChEA3 tissue library, lung
Content: genes co-expressed with the factor in samples of this tissue

Co-expressed genes (300):
TXNDC11, DNAJB9, PNRC1, PIM2, IGLC2, HLA-B, CCDC69, STAT5A, HBP1, ST6GAL1, HLA-A, IGHV3-23, TP53INP1, RPS6KA1, IGLC3, TAP1, NFKB1, IGKV3-20, IGHV3-21, HERPUD1, CYTH1, ZHX2, IGLV2-14, IRF4, CD300A,
HLA-C, RASSF5, ACSL5, IGLC1, IGHV5-51, BTG1, RETREG3, IL2RG, GBP2, PIK3AP1, SESN1, IGKC, IGHV1-18, PIM1, IRF1, CD53, PIM3, IGKV1D-39, CNOT8, IGHV3-11, PHF1, DERL3, SMAP2, IRF8, RFTN1,
MGAT4A, IGHV4-59, STAT3, SYTL3, TNFRSF1B, INPP5D, SEL1L3, IGKV1-5, IGKV4-1, IGHG1, ARFGAP3, IGHV3-30, PITPNC1, IGKV2-28, ITGB2, PTK2B, RP11-61L23.2, IL16, ADAM8, HLA-DPA1, DDIT4, ITPKB, IGKV3-11, TMEM59, HOPX,
IGKV1-33, FBXO34, RALGDS, BHLHE40, IGHJ5, PIK3IP1, CLEC2B, IGHV1-2, UBE2D3, TENT5C, PPM1B, RNASET2, ANKRD37, CREBRF, IGHV1-69-2, CYBA, ARID5A, IGKV3-15, LCP1, MYLIP, IGKV1-16, IGHV4-39, RAB8B, IGHG3, PLEKHO2,
ARHGEF3, IGHV2-70, ARRDC2, IGHV3-33, TNFRSF18, MPP7, TANK, ID2, SARAF, PLEKHF2, TYMP, IGLV3-1, NFIL3, ENPP4, IGHV3-7, IGHV3-49, ERN1, IGHV4-55, HLA-DRB1, DUSP1, CYTIP, PPP3CC, TLR1, KMT2E, IGHV3-15,
JAK1, IGHJ4, BMAL1, FRAT2, FBXL5, IRF7, TBC1D10A, IGKV1-17, LITAF, PDE4A, SIGLEC7, SPRY1, ARRDC3, ACSS1, RP11-437B10.1, PRKCH, SEMA4A, THEMIS2, SLC2A3, SERP1, IL10RA, IKZF1, TMEM243, TIFA, FES,
IGHJ3P, DEF6, MAP3K8, PLAC8, FBXL3, CH17-60O17.5, AC141272.1, RASD1, MGAT1, IGHG2, LSP1, HLA-DPB1, IGHA2, IGHJ3, IGLL5, CD247, S1PR4, ARHGAP25, CCNG2, CXCL17, HLA-DQB1, TOM1, MAT2B, RELB, PPP2R5A,
IGLV6-57, ST6GALNAC6, TFEB, GYPC, PLEKHF1, MAP3K3, IGKV2-24, CCDC117, ITSN2, ACADS, LRIG1, IGHV1OR15-1, RP11-294C11.4, CCSER2, CERS4, RIN3, DENND1C, EIF2AK3, IL10RB, GNLY, MYO1G, SUSD6, IL2RB, SUN2, C2,
TAPBP, IGHV4-4, IFNGR2, IGKJ4, MOAP1, FYN, SH2D1B, IGHA1, STARD10, LMBRD1, IGKV1-12, CYRIA, IFNAR1, RORC, IGLV1-51, SLC46A3, SNRK, B3GNT2, NFKBIA, PARM1, HSH2D, IGHV1-46, PTP4A1, FAM107B, RNF130,
HCLS1, P2RY8, DOCK2, IGHV3-62, TXNIP, GNA15, CREM, NOD2, KDM4C, TNFRSF4, RNF19B, RNF13, DRAM2, PLCL2, GADD45G, AC136616.2, GFI1, FAM53B, HILPDA, PELI1, CSRNP1, LAPTM5, TRGV9, TMC6, CYLD,
FUCA1, IFNGR1, IGKV1-9, UBE2J1, AQP3, C3AR1, SELENOK, TMEM248, KLF6, EFCAB14, GPBP1, TSC22D3, MAN2B1, TERF2IP, PREX1, KDM7A, SLC43A3, SYNGR2, KLRB1, PTGER4, MPZL2, IGLV1-40, HLA-DRA, FOXO1, BCL3,
IL4I1, IGLV3-21, CD7, ADGRE5, RASSF1, IFITM1, SNAI3, ADORA2A, IGHV6-1, ENPP5, IGKV2D-29, TRDC, SIGLEC17P, HECA, RORA, IGKV2-30, FCGRT, CYFIP2, TNFRSF14, GGA2, RHBDD2, NFKBIE, ISG20, SIAH2, SLC71A1

Transcription factor: XBP1 (X-box binding protein 1)
